Organism: Homo sapiens
Source: GenCC gene-disease validity submissions

Genes (1):
- MAK (male germ cell associated kinase): definitive (autosomal recessive, ClinGen) PMID:21148103 PMID:21825139

Disease: MAK-related retinopathy
Identifier: MONDO:0700229
